# actin filament bundle assembly

Organism: Homo sapiens
Source: Harmonizome dataset GO Biological Process Annotations 2023
Set type: biological process
Association: gene-biological process associations from curated gene annotations
Measurement: association by literature curation

The assembly of actin filament bundles; actin filaments are on the same axis but may be oriented with the same or opposite polarities and may be packed with different levels of tightness. (Gene Ontology, GO_0051017)

Genes (34):
- ADD1 (adducin 1)
- ADD2 (adducin 2)
- AIF1 (allograft inflammatory factor 1)
- AIF1L (allograft inflammatory factor 1 like)
- BAIAP2 (BAR/IMD domain containing adaptor protein 2)
- BAIAP2L1 (BAR/IMD domain containing adaptor protein 2 like 1)
- BAIAP2L2 (BAR/IMD domain containing adaptor protein 2 like 2)
- CALD1 (caldesmon 1)
- CORO1B (coronin 1B)
- DMTN (dematin actin binding protein)
- DPYSL3 (dihydropyrimidinase like 3)
- EPS8 (EGFR pathway substrate 8, signaling adaptor)
- ESPN (espin)
- ESPNL (espin like)
- EZR (ezrin)
- FAM107A (family with sequence similarity 107 member A)
- FSCN1 (fascin actin-bundling protein 1)
- FSCN2 (fascin actin-bundling protein 2, retinal)
- FSCN3 (fascin actin-bundling protein 3)
- HSP90B1 (heat shock protein 90 beta family member 1)
- LCP1 (lymphocyte cytosolic protein 1)
- LIMA1 (LIM domain and actin binding 1)
- LIMD2 (LIM domain containing 2)
- MICAL1 (microtubule associated monooxygenase, calponin and LIM domain containing 1)
- MYO1B (myosin IB)
- NEDD9 (neural precursor cell expressed, developmentally down-regulated 9)
- PAWR (pro-apoptotic WT1 regulator)
- PDXP (pyridoxal phosphatase)
- PLS1 (plastin 1)
- PLS3 (plastin 3)
- RHOD (ras homolog family member D)
- SHROOM1 (shroom family member 1)
- SHROOM2 (shroom family member 2)
- USH1C (USH1 protein network component harmonin)

Link: http://amigo.geneontology.org/amigo/term/GO_0051017
